# L-glutamate gamma-semialdehyde dehydrogenase (NAD+) activity

Organism: Saccharomyces cerevisiae S288C
Source: Gene Ontology annotations
Aspect: molecular function
Evidence codes: IBA biological aspect of ancestor; IDA direct assay; IEA electronic annotation; IMP mutant phenotype; RCA reviewed computational analysis

L-glutamate 5-semialdehyde + NAD+ + H2O = L-glutamate + NADH + 2 H+.

Genes annotated directly (1):
- PUT2 (1-pyrroline-5-carboxylate dehydrogenase): enables, IMP PMID:387737; IDA PMID:4145181; IEA; IBA; 2 more

Identifier: GO:0003842
Parent terms: is a aldehyde dehydrogenase (NAD+) activity
